Organism: Caenorhabditis elegans
Source: WormBase phenotype annotations

Genes whose perturbation gives this phenotype (8):
- ani-1 (Anillin-like protein 1): (RNAi) WBPaper00037762
- aspm-1 (Calponin-homology (CH) domain-containing protein): (RNAi) WBPaper00032910
- cmd-1 (Calmodulin;EF-hand domain-containing protein): (RNAi) WBPaper00032910
- lin-5 (Spindle apparatus protein lin-5): (RNAi) WBPaper00032910
- mei-2 (Meiotic spindle formation protein 2): (RNAi) WBPaper00004129
- mel-28 (Protein mel-28): (allele) WB:WBVar00144877
- pbs-2 (Proteasome subunit beta): (RNAi) WBPaper00004811
- ppfr-1 (Serine/threonine-protein phosphatase 4 regulatory subunit 1): (allele) WBPaper00032438

Phenotype: polar body size defective early emb
Polar body size is abnormal in the inviable one- to four-cell embryo.
Identifier: WBPhenotype:0001146
Parent terms: is a polar body number size early emb
